# PMC7667764-13058 2020 1359 MOESM5 ESM.xlsx-Drug Targets Up After siATF2-gene

Organism: Homo sapiens
Source: Enrichr library Rummagene signatures
Set type: gene sets mined from supplementary tables of open-access papers
Resource: https://rummagene.com/

Labelled up (24):
- EED (embryonic ectoderm development)
- PLD1 (phospholipase D1)
- MET (MET proto-oncogene, receptor tyrosine kinase)
- NCOA3 (nuclear receptor coactivator 3)
- PAPOLA (poly(A) polymerase alpha)
- NAT1 (N-acetyltransferase 1)
- TGFBR3 (transforming growth factor beta receptor 3)
- TUBA3D (tubulin alpha 3d)
- UBR1 (ubiquitin protein ligase E3 component n-recognin 1)
- PTEN (phosphatase and tensin homolog)
- ALDH3A1 (aldehyde dehydrogenase 3 family member A1)
- YES1 (YES proto-oncogene 1, Src family tyrosine kinase)
- TLE3 (TLE family member 3, transcriptional corepressor)
- CDK8 (cyclin dependent kinase 8)
- IGF1R (insulin like growth factor 1 receptor)
- TUBA3C (tubulin alpha 3c)
- GUCY1A1 (guanylate cyclase 1 soluble subunit alpha 1)
- HIF1A (hypoxia inducible factor 1 subunit alpha)
- FAS (Fas cell surface death receptor)
- CTNNB1 (catenin beta 1)
- NAT2 (N-acetyltransferase 2)
- ABCC5 (ATP binding cassette subfamily C member 5)
- PIP (prolactin induced protein)
- FBXW7 (F-box and WD repeat domain containing 7)

Study: PMC7667764
